Organism: Homo sapiens
Source: DIANA-TarBase v9

Targets supported by HITS-CLIP (1):
- PFKM (phosphofructokinase, muscle)

microRNA: hsa-miR-3677-5p
